Organism: Homo sapiens
Source: Harmonizome dataset PID Pathways
Set type: pathway
Association: protein-pathway associations from curated pathways
Measurement: association by literature curation

Genes (30):
TIAM1 HCK EFNB1 ITGB3 SRC NCK2 YES1 EFNB2 LCK CXCR4 MAPK8 PTPN13 RAC1 PIK3R1 MAP3K7 DNM1 PIK3CA RGS3 LYN EPHB4 EPHB1 FGR EPHB2 FYN BLK
FGA FGG ITGA2B MAP2K4 FGB

Gene set: Ephrin B reverse signaling
Link: http://public.ndexbio.org/#/network/149a63dc-6192-11e5-8ac5-06603eb7f303
